# regulation of amyloid fibril formation

Organism: Homo sapiens
Source: Gene Ontology annotations
Aspect: biological process
Evidence codes: IDA direct assay; IEA electronic annotation; IGI genetic interaction; ISS sequence or structural similarity

Any process that modulates the frequency, rate or extent of amyloid fibril formation.

Genes annotated directly (3):
- APOE (apolipoprotein E): involved in, IDA (has input APP) PMID:25207746
- APP (amyloid beta precursor protein): involved in, IGI with ComplexPortal:CPX-1134 (occurs in hippocampal formation; occurs in cerebral cortex) PMID:11140685
- CHRNA7 (cholinergic receptor nicotinic alpha 7 subunit): involved in, ISS (happens during prime adult stage; occurs in hippocampal formation; has input APP); IEA

Complexes and other annotated entities (1):
- Amyloid-beta protein 42 oligomeric complex: involved in, IGI with APP (occurs in hippocampal formation; occurs in cerebral cortex) PMID:11140685

Further genes annotated to more specific terms (16):
- IAPP (islet amyloid polypeptide)
- PSEN1 (presenilin 1)
- PFDN1 (prefoldin subunit 1)
- MT-RNR2 (mitochondrially encoded 16S RNA)
- VBP1 (VHL binding protein 1)
- TREM2 (triggering receptor expressed on myeloid cells 2)
- PFDN6 (prefoldin subunit 6)
- LDLR (low density lipoprotein receptor)
- PFDN5 (prefoldin subunit 5)
- PFDN2 (prefoldin subunit 2)
- HSPG2 (heparan sulfate proteoglycan 2)
- USP8 (ubiquitin specific peptidase 8)
- PFDN4 (prefoldin subunit 4)
- MIR31 (microRNA 31)
- CLU (clusterin)
- CRYAB (crystallin alpha B)

Identifier: GO:1905906
Parent terms: is a regulation of protein metabolic process; is a regulation of supramolecular fiber organization
Regulates: regulates amyloid fibril formation
Child terms with annotated genes: negative regulation of amyloid fibril formation (15); positive regulation of amyloid fibril formation (5)
